Granuloma
Homo sapiens, Harmonizome dataset CTD Gene-Disease Associations

Link: http://ctdbase.org/detail.go?type=disease&acc=MESH:D006099
Set type: disease
Association: gene-disease associations by manual literature curation
Measurement: association by literature curation

Genes (301):
TNF, IL1B, TGFB1, CAT, IL6, NR3C1, CCL2, BAX, MMP9, CXCL1, MPO, IGF1, FOS, PTGS2, ICAM1, VEGFA, CCL3, TNFRSF1A, IL1A, IL10, HSPA1A, RELA, CYP3A4, SULT1A1, XDH,
ABCB1, MMP13, IL4, MMP3, GSR, IFNG, HMOX1, NFKBIA, NFKB1, NOS2, EGR1, UGT1A1, IL2, JUN, CYP1A1, MAPK3, CASP3, MAPK1, ABCC3, TLR4, CYP2E1, DDIT3, TIMP1, UGT1A6, ABCC2,
S100A9, GSTP1, CCND1, POMC, CCL5, MMP1, RORC, BCL2, AGT, CXCL2, ALB, PER2, OPRM1, CYP1A2, TGFB2, CX3CL1, CDKN1A, COL1A1, VCAM1, ACLY, HMGCS1, CXCL8, GSTM1, TIMP2, GSTA2,
MYC, HSP90AA1, SLC22A1, STAT3, SOD2, FMO1, NR4A1, ABCA1, OPRD1, LEP, S100A8, CASP8, PER1, IL18, EPHX2, ADRB1, STAT1, APOB, CLU, SDC4, BCL2L11, ASNS, PECAM1, ADRB3, STAR,
TPM3, CYP3A5, NPY, ME1, IL17A, SELE, HSPB1, FDX1, NUPR1, POR, CXCL10, CYCS, BCL2L1, IL12A, SOD1, APP, PCNA, GSTM3, DNAJA1, HIF1A, VLDLR, FAS, THRSP, FABP4, DPYSL2,
HSD3B2, IL12B, ABCB11, CYP7A1, CP, TP53, SLC10A1, PTGIS, F2, THRA, CYP2C9, ACADM, HSPE1, CYB5A, DEPP1, LMCD1, HSPD1, AQP1, HMGCS2, SLC22A8, CTSL, BMP4, EGFR, GSTM2, MMP2,
IL1R1, GSTT1, EFNA5, HSPA8, MAP2K3, NR2F2, COL6A3, PLA2G4A, TNFSF11, APOE, CYB5R3, GADD45A, SLCO2B1, GLUL, CYP3A7, PRKCB, VIM, DDX41, LPIN1, FGF2, PTK2, THBS1, SCG2, LBP, CCNG1,
SLC7A11, ID1, CRH, CFLAR, ANGPTL4, RGS4, LPL, FASLG, TNFSF10, LIPC, OMD, IL1RN, BAK1, NDUFA5, SERPINE1, SLC4A3, SGK1, PTGS1, SLC22A7, CYP8B1, CES1, CYP2B6, PRL, GATA3, IL1R2,
NR1I3, CTSB, NFE2L2, NFIL3, HP, IDH1, GJB1, PKLR, AKT1, GUSB, NCF2, TF, SCARB1, FN1, MAPK14, CASP9, IGF1R, ACO2, MGLL, PPBP, BDNF, ST13, TGFB3, GCK, AGAP3,
PSMF1, CYP2F1, NQO1, IL13, POU2F1, MKNK2, NOS3, NCOA1, OTC, PLA1A, REN, PLIN2, TNFRSF1B, ALDOA, STAT5B, CITED2, CD8B, RXRA, GSK3B, CTNNB1, BOK, ASPA, HPGD, FDPS, SLCO1B3,
LDLR, PFKL, HSP90AB1, SPP1, INSR, CALCA, DNAJB1, HMGB1, TDO2, GCH1, ASIC3, CASP4, AGFG2, CIDEC, MKI67, SLC2A1, FGFR2, CCN2, IDH3A, ELMOD3, CDKN1B, TOB1, ADORA1, SLC3A2, ACSL5,
EGR2, ORM2, THRB, LOX, IL5, APOA1, G6PD, G6PC1, MSR1, ITGB5, ACTG2, SELP, CES2, UBE2I, UBE2M, NPPA, CCNB1, PLTP, HSD11B1, CALR, TFRC, GEM, GRIN2C, ARHGAP45, SREBF1,
BMAL1
